Organism: Homo sapiens
Source: ChEA3 tissue library, endocrine glands
Content: genes co-expressed with the factor in samples of this tissue

Co-expressed genes (300):
TM4SF5, ACSL3, TINF2, CD109, RAPGEF5, PLA2G4A, RP11-407N17.3, CASR, CRACD, PCDHAC2, NUCB2, PCDHAC1, CCDC86, ADAM23, FRMPD4, KL, ENPEP, MBP, CD4, EPHA7, NLRP5, SPOCK3, PLCL1, DCAF12L2, CFAP95,
PTN, SGK1, TDRKH, RNF217, GCM2, MORN5, GCNT1, SLC17A5, SLC36A1, CXCL16, GREM2, GPR160, OSGIN2, PLA1A, ADGRG2, HMCES, DMRT2, MICOS10-NBL1, CD59, ANXA7, PPM1H, MGAT4A, STT3A, SMKR1, GMIP,
PTPN23, UPK3A, SLC7A7, TNFRSF18, ELOVL2, PIK3C2G, ESPN, GATA3, MSS51, FBP1, VMO1, EPB41L3, SIX1, ARHGAP44, SYT12, EIF2AK1, AC013461.1, ACVR1B, KLF17P2, SLC7A8, EMX1, CLTRN, RTN1, FBLN1, ARF3,
PVALB, NUCB1, KIAA1549L, IL17RD, PAX1, BX842568.1, GLTPD2, GUCY1B1, SYCP2L, DMRT3, FAM107B, BX842568.2, PTH, XXBAC-BPG248L24.10, LRRC61, LRP10, PGM5P4, TMED10P2, ENTREP2, LRRC10B, RAB15, IPMK, PLEKHF1, N4BP3, EPOP,
MSX2, DNAH11, SGPP2, MYO5A, KIF13B, CLIC6, IGFL3, KRTCAP3, EI24, RP1-128M12.3, EPHA1, LRFN5, RAB11FIP5, AC006994.3, TOM1L1, STEAP3, CGN, SPTB, STK38L, PLEKHB1, FGF19, TMEM72, DCTN1, CHRNA4, PLCB1,
DHRS7, TSPAN9, BSPRY, PDE4A, RP5-1187M17.10, SIX2, PPME1, EPN3, POU2AF2, FAM25C, PDGFC, KLHDC7B, ANKRD34B, HCAR1, LOC102723475, H1-0, DENND1C, CHDH, RXRA, FUCA2, PLAT, ZBED10P, PRLR, KANSL1L, PRPH2,
MYO6, FOXL2, INPP1, ARHGEF37, MAP7, ATP5PBP5, RCAN1, SLC71A2, TAPBP, GPR88, TPSP2, SCRN1, NCKIPSD, CADM4, HLA-A, TBC1D1, C10orf71, ROR2, SPATA17, FOXJ2, GBP2, FMO5, CBX7, ESRRG, DOP1B,
S100A11, TBX1, SPTBN2, ABLIM3, ALDH3B2, DMTN, HDGFP1, AKR1C3, MAFB, RIMS3, GIGYF2, ABCG4, PLP1, TNFSF10, DENR, SEPTIN5, PDZD8, CH507-210P18.3, OSTF1, ATP6AP2, CAPG, LZTS1, ATP7B, MYBPC2, CXCL10,
TMEM61, MCC, PACS1, KRT40, ID2, PTPRD, B4GALNT3, ENDOD1, CACNG4, VDR, ZMYND15, MT-ATP8, SLC6A1, TMEM127, TGFBR3L, SELL, PRSS22, TC2N, HMGXB3, AMOT, MAGEE1, MYO1D, PKN1, C9orf57, FAM110A,
CISD1, DKKL1, RP11-651K21.1, SPMIP3, PGCKA1, REXO2, NEURL3, AF186192.5, EFCAB14, DSC2, RAB6B, GPR162, CYB561, RCBTB1, GATA2, TNFRSF21, RP11-730A19.9, LYNX1, PALLD, RP11-1134I14.4, AGPS, PAM, LACC1, CCDC160, MLLT6,
MELTF, XXBAC-BPG116M5.17, CYP39A1, HABP4, EIF4E3, SYK, TIGD4, ZNF664, GLS, ACTR1B, NPY4R2, HLA-C, GUCY1A1, TIGD3, HSPB8, PCDHA13, RAB19, RNF180, NDRG1, PHC1P1, KIF5B, OR7E14P, GPR143, GPX2, LRRFIP1,
PPY, POU2F3, RLN1, CNNM3, ENAH, CDC50A, KRT39, ACTN4, FAAH2, SREBF2, DPY19L2P5, SYNGR3, BCL2L2, AHCYL1, SLC9D1, NAGA, SOCS2, NEXMIF, KCNJ13, TEAD2, FAM27B, GAA, COL26A1, ST14, EEIG1

Transcription factor: IRX3 (iroquois homeobox 3)
